protein C inhibitor-KLK3 complex
Rattus norvegicus, Gene Ontology annotations

A heterodimeric protein complex that contains protein C inhibitor (SERPINA5) and prostate-specific antigen (KLK3); formation of the complex inhibits the serine protease activity of prostate-specific antigen.

Identifier: GO:0036029
Synonyms: PCI-KLK3 complex; plasma serine protease inhibitor-KLK3 complex; protein C inhibitor-kallikrein-3 complex; protein C inhibitor-prostate-specific antigen complex; serpin A5-KLK3 complex; SERPINA5-KLK3 complex
Parent terms: is a serine protease inhibitor complex
Aspect: cellular component
Evidence codes: ISO sequence orthology

Genes annotated directly (1):
- Serpina5 (serpin family A member 5): part of, ISO
